Organism: Homo sapiens
Source: Harmonizome dataset GeneRIF Biological Term Annotations
Set type: biological term
Association: gene-biological term associations from literature-supported statements describing functions of genes
Measurement: association by literature curation

Genes (16):
APOBEC3B, AOC3, APOBEC3C, APOBEC3A, TRIB3, APOBEC3G, RPS3, AARS1, TP53, RPA1, PAH, AICDA, MPG, TDG, LOXL2, ADA

Gene list: deamination
